Disease: Cone-Rod Dystrophy and Hearing Loss 1
Species: Rattus norvegicus
Database: Rat Genome Database disease ontology annotations
Description: CRDHL1 is characterized by cone-rod dystrophy and sensorineural hearing loss, with relatively late onset of both ocular and hearing impairment. The funduscopic findings are characteristic, showing ring-shaped atrophy along the major vascular arcades that manifests on fundus autofluorescence as a hypoautofluorescent band along the vascular arcades surrounded by hyperautofluorescent borders.
Identifier: DOID:9000376
Synonyms: CEP78-RELATED CONDITION; CEP78-RELATED DISORDERS; CRDHL1
Parent terms: is a Cone-Rod Dystrophy and Hearing Loss
Evidence codes: ISO sequence orthology

Genes annotated directly (1):
- Cep78 (centrosomal protein 78): ISO from OMIM; ISO from ClinVar PMID:17576681
